ERBB3 signaling pathway (GO:0038129)
Homo sapiens, miEAA, GO Annotations indirect mature

microRNAs (2):
- hsa-miR-124-3p
- hsa-miR-125a-3p
